Transcription factor: ZNF292 (zinc finger protein 292)
Species: Homo sapiens
Database: ChEA3 tissue library, muscle
Content: genes co-expressed with the factor in samples of this tissue

Co-expressed genes (300):
PHIP, ARID2, PHF3, USP34, ALMS1, NIPBL, NF1, CHD9, ATAD2B, BRAF, BPTF, ARHGAP5, CPLANE1, DMXL1, ANKRD17, TET2, POU2F1, MKLN1, PDS5B, ZNF451, SCAF11, RSF1, SETD2, BDP1, RLF,
DICER1, BRWD1, TRIM33, ZNF148, MGA, ZNF644, MON2, ERCC6L2, ZBTB37, PHC3, DMTF1, ANKRD36, KMT2E, KDM5A, BAZ2B, ATRX, WDFY3, HELZ, LRBA, VPS54, GDAP2, LCOR, NPAT, ANKRD36B, ZMYM2,
KDM4C, RAPGEF6, AGO3, SENP6, BIRC6, PIKFYVE, SPICE1, CENPC, LRP6, DENND4C, ZDBF2, CHD6, MYO9A, CDK13, MAP3K2, ATM, CEP192, RFX3, NSD3, FAM135A, PIAS1, TNKS, HEATR5B, LCORL, ARFGEF1,
NR2C2, UBR5, QSER1, ATF2, PIK3C3, ZFYVE16, KMT2A, MLLT10, MAGI3, ATF7IP, TRPM7, MED13L, RSBN1, ZBED6, ZNF606, MBD5, PRR14L, CEP97, DOP1A, ZNF254, RBM12B, ANKRD36C, HMBOX1, NKTR, MLH3,
PTBP2, BOD1L1, DDX6, MDM4, BLTP1, SREK1, LRIG2, GPATCH2L, NHLRC2, BTBD7, GAPVD1, XRN1, MPHOSPH9, ZNF638, CCNT2, CEP295, PPP6R3, ZNF264, MALT1, ZNF81, LATS1, PPP1R12A, MYSM1, SPG11, RICTOR,
PBRM1, PTAR1, ZNF141, AFF4, RNF19A, CEP95, SLK, SP1, WDR33, SBNO1, LNPEP, SETX, CCNT1, ARID4B, VPS13C, REST, NFAT5, GOLGB1, SYDE2, BMPR1A, RP11-33B1.1, ZKSCAN8, CLOCK, NUFIP2, ZC3H11A,
HOOK3, SMAD2, ZBTB10, ZDHHC21, FBXL20, OTULIN, NCOA2, TNRC6B, RBAK, ZNF236, ZNF207, ZDHHC17, MED13, UTRN, PLEKHA3, POLI, RALGAPA1, PAPOLG, NAA25, CRYBG3, VPS13B, ASH1L, ZNF652, SMCHD1, SENP5,
TAS2R30, SENP7, C2CD5, ANKRD12, TBL1XR1, BRWD3, SYNRG, SSBP2, TENT2, EMSY, ZZZ3, TOR1AIP2, PSMD10P1, RANBP2, SUDS3, USP37, NBEAL1, ARHGEF12, ITCH, DCAF16, KMT2C, PWWP2A, AQR, RNF169, ZNF460,
CRLF3, SMAD4, ZC3H14, SCAI, RO60, NSD1, TET1, MTX3, TPR, FRYL, KAT6A, ZNF417, INO80D, TRIP12, BRD10, ZNF800, WAPL, ZNF655, AC092881.1, AKAP11, UBN2, ERBIN, CNOT6L, APC, INTS6,
SHPRH, ZNF121, MRPL42, KANSL1L, CTDSPL2, SBF2, JMJD1C, UBXN7, NPHP3, RRP8, TAOK1, FER, DCP2, ZNF84, ZNF805, ZNF12, RSBN1L, INTS2, ZFP30, HACE1, CCDC66, CNOT2, ELF2, PIK3C2A, ZNF782,
LTN1, EFCAB13, LRCH3, BBX, AKAP9, CHD2, ZNF510, ARFGEF2, RELCH, CARF, PCF11, VCPIP1, ICE1, ZNF407, ICE2, RTTN, ZMYM4, ZNF8, CHD7, ZNF587, RP11-1023L17.1, RNF217, RC3H1, ZNF548, LONP2,
SCAF8, DIP2B, ZNF780B, ZNF484, NOTCH2NLA, DMXL2, DGKH, HIPK3, HECTD4, PCNX4, KIAA0825, ZNF507, HYCC2, KANSL1, FAM117B, RLIM, SF3B1, USP45, ATG2B, CEP350, NBEA, CREBRF, SCLT1, TMEM161B, ZNF514
